# GABPA (GA binding protein transcription factor subunit alpha)

Organism: Homo sapiens
Source: ChEA3 tissue library, hematopoietic
Content: genes co-expressed with the factor in samples of this tissue

Co-expressed genes (300):
RP11-616M17.1 THSD7A PGBD4P8 CHST14 NDUFB4P3 AC083855.5 RP11-767C4.1 SMG1P6 ZBED8 RP11-340I6.6 C17orf100 AC006355.3 SEC24A PFN1P3 ZNF700 ERP29P1 HPX LSG1 TPO AC009299.5 SUMO2P12 AC008746.10 RPLP0P7 TJP2 AC004006.2
TAAR8 BCORL1 TMEM256P1 NHLRC2 RP11-605P22.1 HSPBAP1 RP11-402G3.6 UCP1 AC254560.1 RP11-71H17.1 KRT8P35 SNRPCP6 CYP2D8P CDK6 RPL23P2 TPI1P2 VPS26B SLC4A7 ZNF438 RMP64 RP11-10F11.4 KB-67B5.12 RP11-346D6.4 LYPLA1P3 AC254788.1
SPRYD7 AC006033.22 BNIP3P40 RP11-379K17.5 NCOA1 RP11-346J10.2 ADAM20 RD3L ALDH5A1 H2BW1 P2RX6P PLEKHA3P1 RP11-241K18.2 GPRASP3 RP11-157B13.1 RP11-157B13.14 CEP350 RP11-111K18.1 TRIM60P18 AC013286.1 PAFAH1B1 RP11-618K16.4 CCDC192 RHOD RP11-1023L17.1
MAGED1 ZBTB34 RP11-310A13.2 KATNBL1P5 TIFA AC006335.2 RP11-508N22.9 FAM53C ERGIC1 PALD1 SLC38A2 RECQL5 RP11-460N20.7 TBC1D15 ZNF101 AC002310.11 CDSN PLA2G1B YWHAZ RP11-409K20.7 TCEA1P4 OR4D5 RP11-694O4.1 RP11-415D17.1 RP4-631H13.5
RTN3P1 CILK1 IFITM5 ALDOB VSIG10 RP11-697N18.3 ZNF8-ERVK3-1 COLGALT1 ZNF90P2 RP11-124D2.1 OR52N1 CTD-2613O8.1 AC013269.5 TBC1D3P6 RP11-350E12.6 UNC93B8 PAGR1 RP11-775A1.2 RP11-12D5.4 AJ239321.3 RP11-467N20.11 UBQLN4P2 RP11-83M16.4 RP11-390F4.2 CTD-2008P7.5
AC016831.3 DYRK1A SEC14L1P1 IQCF5 ANKRD60 GPR42 OR5A1 RPSAP68 RP5-905H7.7 OR52E8 RP11-6F2.3 RP11-726G23.6 RP11-96K14.1 PCLO AC023491.2 RP11-382M14.1 ARMC1 CD69 RP11-348A7.1 CRACR2A PRDX2P3 RP11-60C6.8 MYLKP1 UBL7 DPPA2P1
CA5AP1 RP5-926E3.1 AC113618.2 RP11-125F14.2 TRGV9 C1QTNF3-AMACR NRAS OR5G4P FDPSP5 RP11-612J15.3 TDP2 SEPTIN7P6 LHX3 RP11-397J20.1 SCCPDH GFER HDAC1P2 SSX5 RAB6C-AS1 HACD2 DCTN2 FETUB ZBED5 ATP11B SERPINI2
ZC3H12B AC141586.5 PIK3CA APEH SESTD1 KCNRG CLK1 FOXP3 WDR19 ZNF226 NDUFB5P2 HNRNPH1 RP11-546B8.3 RPL23AP8 MAP3K3 RP11-221H10.2 RP11-296O14.2 RP11-452J6.2 GNPDA1 OR52J3 RP11-844P9.4 UBE2V1P6 RCBTB2P1 RP11-318A15.7 TBC1D7
RP11-153F5.3 ZNF654 RP11-229P13.27 TNFAIP1 FDPSP8 PTPDC1 OR52N3P ZDHHC2 RPL39P26 UBE2A ANKS6 OR1J2 UBXN4 TTC19 RP11-430G17.1 RP13-512J5.1 SCRN3 TYW5 CTC-224D3.1 BRI3P1 RP11-544H14.1 MARCHF7 CTD-3105H18.16 RP11-1280N14.3 CTC-512J14.1
ARFGEF2 SEH1L TWSG1 USP9YP11 DNA2 RP1-102G20.2 PXYLP1 TRIM6 DNAJC4 RAF1 JMJD7-PLA2G4B PDCD11 CTD-3107M8.1 FBH1 RRN3 NUP50 MTCO1P46 HSPE1P27 CDS2 CDK16 RP5-837I24.5 KAT14 ZNF234 HERPUD2 ECRG4
SP4 RPS27P20 EIF2AK3 RP11-864J10.2 C1QL2 IGHJ1 FRY DIP2B AC092159.1 CCDC88A SPCS3 FFAR3 FRG1 CITED1 ITPRID2 LRRFIP2 EXOC4 TSC1 TMEM123 TPP2 AP000295.9 CTD-2108O9.4 HYCC2 KRAS ARMCX3
CREBZF STK26 GABBR1 AGPS RP11-458F8.1 ZNF691 AKIRIN1 KANSL1L RP11-143N13.4 ANKRD61 RPS27P14 TCERG1 FSHR DHX8 TIMMDC1 CDKL4 RPL23AP3 HNRNPA1P47 RP11-23B7.4 RP11-720N19.1 ZNF839P1 RP11-760D2.7 VN1R104P POLI SELENOT
